Set: Alpha mannosidosis type 2
Species: Homo sapiens
Database: Enrichr library Rare Diseases AutoRIF Gene Lists
Set type: genes associated with a disease
Resource: https://amp.pharm.mssm.edu/geneshot/

Genes (12):
- ACE (angiotensin I converting enzyme)
- APCS (amyloid P component, serum)
- C9 (complement C9)
- CA2 (carbonic anhydrase 2)
- GAL (galanin and GMAP prepropeptide)
- IGF2R (insulin like growth factor 2 receptor)
- KIT (KIT proto-oncogene, receptor tyrosine kinase)
- LIF (LIF interleukin 6 family cytokine)
- M6PR (mannose-6-phosphate receptor, cation dependent)
- MAN2A1 (mannosidase alpha class 2A member 1)
- MAN2A2 (mannosidase alpha class 2A member 2)
- MAN2B1 (mannosidase alpha class 2B member 1)
